Organism: Homo sapiens
Source: GenCC gene-disease validity submissions

Genes (1):
- ARHGAP29 (Rho GTPase activating protein 29): definitive (autosomal dominant, ClinGen) PMID:23008150 PMID:25512736

Disease: ARHGAP29-related non-syndromic orofacial cleft
Identifier: MONDO:1060132
